Set: Locked-in syndrome
Species: Homo sapiens
Database: Enrichr library Rare Diseases AutoRIF ARCHS4 Predictions
Set type: genes associated with a disease
Resource: https://amp.pharm.mssm.edu/geneshot/

Genes (200):
SIRPA, HRG, AFM, F13B, APOA5, TOM1, FTCD, SLC39A14, CYP2C9, UROC1, C4B, LPA, CYP4F2, FGB, F5, ACOX2, SLC22A1, F2, CYP4A11, ABCG8, FCN2, F7, C3, ADIPOR2, ASGR2,
PCK2, LDHD, ACSM5, F9, C2, ORM2, PGLYRP2, F11, ADH6, CYP2D6, SLC22A7, HPX, ARHGEF10L, GBP7, ADH4, MLXIPL, KNG1, PIPOX, GLYCTK, UGT2B4, UGT1A4, C8B, MST1P2, SERPINF2, C6,
HAO1, C4A, UGT2B7, ABCB11, HSD17B6, MAT1A, CFHR5, APOC4-APOC2, OTC, TDO2, PLGLB2, PSAP, TFR2, RP5-966M1.6, SELENOP, AKR1C4, AMBP, PFKFB3, UGT1A3, PLEKHM2, GJB1, APOH, MAOB, CYP8B1, AMDHD1,
H6PD, ADH1A, GCKR, UGT2B10, MBL2, GLUD1, BAAT, POR, NUCB1, RGN, CFHR3, HPN, HAO2, EPHX1, GNMT, TMEM63B, VTN, SULT2A1, CFI, C9, FURIN, ANG, HPD, AGXT, GYS2,
CYP4A22, ARG1, TMT1A, APOF, SLCO2B1, FMO3, NR1I2, PON1, RP4-608O15.3, ALB, TMPRSS6, PAH, ANGPTL3, MASP2, INHBC, RBP4, AGT, FGL1, SLC38A3, ALDH1L1, PLG, TJP2, AGXT2, OSGIN1, DPYS,
C3P1, SUPT6H, ORM1, SLC25A18, ABCB4, TAOK2, MST1, GATM, ARHGEF11, SLC25A47, FMO5, ASGR1, ACSM2A, C8A, C4BPA, HGFAC, AOX1, LRP1, APOC3, SDS, PROC, CYP27A1, BHMT2, SERPIND1, FGG,
G6PC1, ACOT12, CFHR2, PRODH2, GRINA, TF, SAA4, BHMT, APCS, TMBIM1, SERPINA1, CYP2A6, PCSK6, SLCO1B1, EHHADH, C5, MTND4P20, GAA, ITIH4, SERPINC1, PC, PXDC1, CYP2E1, SEC16B, APOC1,
F12, PPP6R2, ATRN, SERPINA4, FGA, ALDH4A1, CFH, ITIH1, HP, SLC2A2, CYP2C8, CFB, HGD, ABCG5, MGAT1, LAMP1, ITIH2, CFHR4, CPB2, TAT, HPR, APOC2, ACSM2B, A1CF, ITIH3
